Transcription factor: ZNF621 (zinc finger protein 621)
Species: Homo sapiens
Database: ChEA3 tissue library, circulatory
Content: genes co-expressed with the factor in samples of this tissue

Co-expressed genes (300):
ZNF605 BMS1P1 MYSM1 ZNF37BP CTD-2311M21.2 ASPA PFN1P2 EFCAB6 NF1 USP45 ZNF37A CCDC30 BCLAF3 ZNF529 GPR155 GK5 ZNF562 SLC35A3 BRAF SMAD2 C4BPB MKLN1 ZNF439 AGO3 PHC3
CDKL5 KANSL1L TIGD1 UBN2 ZNF546 KIAA0825 WHAMMP3 LHFPL5 ZBTB37 ATXN7 SHPRH GLB1L3 ZNF891 ZNF224 S100PBP DDHD1 MYO9A FBXL4 ZNF780B GADL1 PDE6A ZNF780A STK33 AL023806.1 TTC39B
DELEC1 SERPINA10 CTD-2554C21.2 RP11-504P24.3 ANKRD20A19P B4GALNT2 SCAND2P ATXN3 HELB CCDC125 MBD5 ZNF445 CAPS2 PCNX4 PPM1A KMT2C GOLGA2P5 IGFL4 FGF13 MON2 ZNF814 ZDHHC17 CCDC171 PUS7L POLR1HASP
BRWD1 AVL9 ERVW-1 TBL1XR1 RP11-307A17.2 GATAD1 RP11-455G16.1 ZNF788P PTBP2 TRIM4 USF3 CYB5R4 FAM47E MAGI2 ADCY2 TMEM161B CARF POU5F2 CA5B ALG11 ZBTB25 KLRD1 TCEANC2 RGMA ZNF667
KLF8 KIAA2012 AKR1B15 RP11-33B1.1 WFDC1 SPATA6L RP11-226E21.4 WHAMMP2 ZNF44 OLA1P3 RP11-484L7.2 ZNF440 FNTA ZNF655 CFAP69 KRABD5 TTC34 SNX13 ZNF347 PTEN HLA-L CLOCK ZBTB20 SYT15 ZNF470
NPHP3 GABPB2 ZNF233 TMEM236 STK3 ZNF154 INO80D LASP1NB TAS2R30 UNC80 KCNV1 NXNL2 PTAR1 RP11-9J18.1 RBM12B ARIH1 TPTEP1 PLEKHA5 ZEB2 DMTF1 THAP6 ZNF670-ZNF695 ACSM2A ACSM2B DYNAP
CLN5 MED13 ADH4 EYS TPH2 RP11-386I23.1 SSBP2 LRCH3 SMG1 NUFIP2 ZNF264 ZNF441 DICER1 EFHC1 SLC25A16 TEX9 GPATCH2L ZNF611 N4BP2L2 HACE1 ANGEL2 POLK UBXN2B ZNF506 TRAPPC3L
PCNX1 MTO1 ZNF431 UTS2B CATSPER2 CYB5R5 INTS6 ZDHHC15 SERINC5 MDM4 RP11-646I6.3 FTO STARD9 RP11-124L9.2 MUC20 VNN3P ABHD12B CPLANE1 TAOK1 AC024560.3 PIK3C3 PCDHA4 DGKH GALR1 TMC2
TYW5 TTBK2 DLEU1 TET2 MTX3 NHLRC3 UGT1A1 ACSBG1 ALG10B ZNF280D CHP2 PEAK1 RPAP2 AC008072.1 PRDM5 EPPIN ZNF383 LRRC37BP1 HLA-DQA1 ZNF480 ZNF91 CCDC122 PTGR2 SMAD4 EPS15
ZNF519 SPEF2 SLC35E3 REV3L ASB4 AP3B2 RP11-1023L17.1 CSMD3 ZNF382 OPRM1 FAM106A SHC4 EFCAB13 MINDY2 SCAI CCDC148 ZNF736 WDFY2 STXBP4 ASB3 OR11A1 C2orf81 RAB11FIP2 ATAD2B CHRM5
RP11-308D16.2 ZNF587 NUDT16L2P VPS13B HAPSTR1 KIR3DX1 LCN15 MTRFR TMEM45A CTCFL ZNF791 IL1RAP ZNF555 HELZ NSD3 ZC3H11D ZNF626 TIMM23B NCOA2 ODF2L CHD9 RP11-453N18.1 SLC14A2 ZNF774 ZSCAN30
POC1B ATP10B CPN2 FBXO24 ARID1B SULT1C5P RP11-203I2.2 CFL1P1 LPP FAM227A NOPCHAP1 BLOC1S6 TMEM67 CREBZF HECTD2 MLH3 GTF2IP7 SLC27A5 LRIG2 RP5-1063M23.3 NFX1 DPY19L2P2 ZNF549 PATL2 MAK
